Salicylic Acid Action Pathway
Mus musculus, SMPDB, Enrichment Map gene sets

Identifier: SMP0000709
Note: members projected from human orthologs

Genes (28):
Akr1c18, Alox12, Alox12b, Alox15, Alox5, Alox8, Cbr1, Cyp2b10, Cyp2c65, Cyp2e1, Cyp2j6, Cyp2u1, Cyp4a32, Cyp4f15, Cyp4f17, Cyp4f18, Ephx2, Ggt1, Gpx1, Lta4h, Ltc4s, Prxl2b, Ptgds, Ptges, Ptgis,
Ptgs1, Ptgs2, Tbxas1
